# HTR2 -> Membrane Transport

Organism: Homo sapiens
Source: Enrichr library Elsevier Pathway Collection
Set type: genes taking part in a curated pathway
Resource: http://www.transgene.ru/disease-pathways/

Genes (10):
- RHOA (ras homolog family member A)
- HTR2A (5-hydroxytryptamine receptor 2A)
- HTR2B (5-hydroxytryptamine receptor 2B)
- TRPV1 (transient receptor potential cation channel subfamily V member 1)
- KCNA2 (potassium voltage-gated channel subfamily A member 2)
- HTR2C (5-hydroxytryptamine receptor 2C)
- SLC6A4 (solute carrier family 6 member 4)
- GNAQ (G protein subunit alpha q)
- KCNA1 (potassium voltage-gated channel subfamily A member 1)
- ITPR1 (inositol 1,4,5-trisphosphate receptor type 1)
